wobble position ribose methylation
Xenopus tropicalis, Gene Ontology annotations

The process in which the ribose base of the nucleotide at position 34 in the anticodon of a tRNA is post-transcriptionally methylated at the 2'O position.

Identifier: GO:0002130
Parent terms: is a tRNA nucleoside ribose methylation
Aspect: biological process
Evidence codes: IBA biological aspect of ancestor

Genes annotated directly (1):
- ftsj1 (FtsJ RNA methyltransferase homolog 1): involved in, IBA
